Organism: Homo sapiens
Source: Human Phenotype Ontology gene annotations

Genes with this phenotype in their diseases (50):
- BANK1 (B cell scaffold protein with ankyrin repeats 1): Systemic lupus erythematosus (ORPHA:536, frequent)
- BLK (BLK proto-oncogene, Src family tyrosine kinase): Systemic lupus erythematosus (ORPHA:536, frequent)
- C4A (complement C4A (Chido/Rodgers blood group)): Systemic lupus erythematosus (ORPHA:536, frequent)
- C4B (complement C4B (Chido/Rodgers blood group)): Systemic lupus erythematosus (ORPHA:536, frequent)
- CD244 (CD244 molecule): rheumatoid arthritis (OMIM:180300)
- CIITA (class II major histocompatibility complex transactivator): rheumatoid arthritis (OMIM:180300)
- CR2 (complement C3d receptor 2): Systemic lupus erythematosus (ORPHA:536, frequent)
- CTLA4 (cytotoxic T-lymphocyte associated protein 4): Granulomatosis with polyangiitis (ORPHA:900, frequent); Systemic lupus erythematosus (ORPHA:536, frequent)
- DMP1 (dentin matrix acidic phosphoprotein 1): Autosomal recessive hypophosphatemic rickets (ORPHA:289176, very frequent)
- DNASE1 (deoxyribonuclease 1): Systemic lupus erythematosus (ORPHA:536, frequent)
- DOCK11 (dedicator of cytokinesis 11): autoinflammatory disease, multisystem, with immune dysregulation, X-linked (OMIM:301109, 2/8)
- ENPP1 (ectonucleotide pyrophosphatase/phosphodiesterase 1): Autosomal recessive hypophosphatemic rickets (ORPHA:289176, very frequent)
- ETS1 (ETS proto-oncogene 1, transcription factor): Systemic lupus erythematosus (ORPHA:536, frequent)
- FCGR2B (Fc gamma receptor IIb): Systemic lupus erythematosus (ORPHA:536, frequent)
- FCGR3B (Fc gamma receptor IIIb): Systemic lupus erythematosus (ORPHA:536, frequent)
- HLA-B (major histocompatibility complex, class I, B): Giant cell arteritis (ORPHA:397, frequent)
- HLA-DPA1 (major histocompatibility complex, class II, DP alpha 1): Granulomatosis with polyangiitis (ORPHA:900, frequent)
- HLA-DPB1 (major histocompatibility complex, class II, DP beta 1): Granulomatosis with polyangiitis (ORPHA:900, frequent)
- HLA-DRB1 (major histocompatibility complex, class II, DR beta 1): Giant cell arteritis (ORPHA:397, frequent); Systemic lupus erythematosus (ORPHA:536, frequent)
- IGHG1 (immunoglobulin heavy constant gamma 1 (G1m marker)): Systemic lupus erythematosus (ORPHA:536, frequent)
- IL10 (interleukin 10): rheumatoid arthritis (OMIM:180300); Systemic lupus erythematosus (ORPHA:536, frequent)
- IL36RN (interleukin 36 receptor antagonist): psoriasis 14, pustular (OMIM:614204, 2/14)
- IRAK1 (interleukin 1 receptor associated kinase 1): Systemic lupus erythematosus (ORPHA:536, frequent)
- IRF5 (interferon regulatory factor 5): Systemic lupus erythematosus (ORPHA:536, frequent)
- ITGAM (integrin subunit alpha M): Systemic lupus erythematosus (ORPHA:536, frequent)
- JAZF1 (JAZF zinc finger 1): Systemic lupus erythematosus (ORPHA:536, frequent)
- KIAA0319L (KIAA0319 like): Systemic lupus erythematosus (ORPHA:536, frequent)
- MECP2 (methyl-CpG binding protein 2): Systemic lupus erythematosus (ORPHA:536, frequent)
- MEFV (MEFV innate immunity regulator, pyrin): Familial Mediterranean fever (ORPHA:342, frequent); familial Mediterranean fever, autosomal dominant (OMIM:134610, 5/5)
- NFKBIL1 (NFKB inhibitor like 1): rheumatoid arthritis (OMIM:180300)
- NLRP1 (NLR family pyrin domain containing 1): autoinflammation with arthritis and dyskeratosis (OMIM:617388, 3/3)
- NLRP3 (NLR family pyrin domain containing 3): Muckle-Wells syndrome (OMIM:191900, 2/2)
- NOD2 (nucleotide binding oligomerization domain containing 2): Blau syndrome (ORPHA:90340, very frequent)
- P4HA2 (prolyl 4-hydroxylase subunit alpha 2): Giant cell arteritis (ORPHA:397, frequent)
- PDCD1 (programmed cell death 1): Systemic lupus erythematosus (ORPHA:536, frequent)
- PIK3CD (phosphatidylinositol-4,5-bisphosphate 3-kinase catalytic subunit delta): immunodeficiency 14b, autosomal recessive (OMIM:619281, 1/1)
- PRTN3 (proteinase 3): Granulomatosis with polyangiitis (ORPHA:900, frequent)
- PTPN22 (protein tyrosine phosphatase non-receptor type 22): Giant cell arteritis (ORPHA:397, frequent); Granulomatosis with polyangiitis (ORPHA:900, frequent); Systemic lupus erythematosus (ORPHA:536, frequent)
- PXK (PX domain containing serine/threonine kinase like): Systemic lupus erythematosus (ORPHA:536, frequent)
- SLC22A4 (solute carrier family 22 member 4): rheumatoid arthritis (OMIM:180300)
- SPP1 (secreted phosphoprotein 1): Systemic lupus erythematosus (ORPHA:536, frequent)
- STAT3 (signal transducer and activator of transcription 3): STAT3-related early-onset multisystem autoimmune disease (OMIM:615952, 2/13)
- STAT4 (signal transducer and activator of transcription 4): Systemic lupus erythematosus (ORPHA:536, frequent)
- TLR7 (toll like receptor 7): Systemic lupus erythematosus (ORPHA:536, frequent)
- TNFAIP3 (TNF alpha induced protein 3): autoinflammatory syndrome, familial, Behcet-like 1 (OMIM:616744, 5/11); Systemic lupus erythematosus (ORPHA:536, frequent)
- TNFRSF1A (TNF receptor superfamily member 1A): TNF receptor 1-associated periodic fever syndrome (OMIM:142680, 2/158)
- TNFSF4 (TNF superfamily member 4): Systemic lupus erythematosus (ORPHA:536, frequent)
- TNIP1 (TNFAIP3 interacting protein 1): Systemic lupus erythematosus (ORPHA:536, frequent)
- TREX1 (three prime repair exonuclease 1): Systemic lupus erythematosus (ORPHA:536, frequent)
- UBE2L3 (ubiquitin conjugating enzyme E2 L3): Systemic lupus erythematosus (ORPHA:536, frequent)

Phenotype: Polyarticular arthritis
Identifier: HP:0005764
Parent terms: is a Polyarticular arthropathy
